Organism: Caenorhabditis elegans
Source: TF2DNA, genes with a predicted binding site upstream (part 1 of 3)

Predicted targets (8512):
21ur-10032, 21ur-11728, 21ur-12337, 21ur-12508, 21ur-13277, 21ur-13999, 21ur-14916, 21ur-14945, 21ur-15319, 21ur-15364, 21ur-15540, 21ur-181, 21ur-2108, 21ur-4153, 2RSSE.2, 6R55.2, aagr-1, aagr-2, aakb-1, aakg-3, aakg-4, aat-1, aat-2, aat-3, aat-5,
aat-6, aat-8, abcf-1, abcf-3, abf-4, abf-5, abhd-11.2, abhd-14, abhd-3.2, abi-1, abt-5, abt-6, abts-1, abts-2, abts-3, abts-4, abu-1, abu-10, abu-11, abu-2, abu-3, AC3.12, AC3.5, AC8.11, AC8.4,
acbp-1, acbp-3, acbp-4, acbp-7, acbp-8, acc-1, acc-4, acdh-11, acdh-12, acdh-13, acdh-2, acdh-4, acdh-6, acdh-7, ace-4, acl-11, acl-13, acl-14, acl-3, acl-4, acl-6, acl-8, acly-1, acly-2, acn-1,
aco-2, acox-1.1, acox-1.4, acox-3, acp-1, acp-2, acp-5, acp-7, acr-11, acr-23, acr-24, acr-3, acr-7, acr-9, acs-12, acs-13, acs-14, acs-16, acs-18, acs-19, acs-20, acs-24, acs-25, acs-5, acsd-1,
act-2, acy-2, ada-2, adah-1, adal-1, add-2, adh-1, adk-1, adpr-1, adr-2, ads-1, adsl-1, adt-2, adt-3, aex-5, aexr-1, aff-1, afmd-1, afmd-2, agef-1, agl-1, agmo-1, agt-2, AH6.17, AH9.1,
AH9.4, AH9.6, aha-1, ahcy-1, aho-3, ahr-1, ahsa-1, aipr-1, air-2, aka-1, akap-1, akap-17A, akt-2, alg-1, alg-2, alg-3, alg-5, algn-1, algn-5, algn-6, algn-8, alh-1, alh-11, alh-12, alh-13,
alh-5, alh-7, allo-1, aly-2, aly-3, amdh-1, amt-1, amt-2, amt-3, amx-3, anat-1, anc-1, anmt-1, anmt-2, anr-11, ant-1.1, ant-1.4, aos-1, apb-1, apb-3, apc-1, apc-11, aph-1, apl-1, apm-1,
appg-1, aps-1, apt-9, aptf-2, aptf-3, apy-1, aqp-10, aqp-5, aqp-8, aqp-9, arf-5, arf-6, ari-1.1, ari-1.2, ari-1.3, arle-14, arp-1, arp-11, arr-1, arrd-1, arrd-12, arrd-17, arrd-2, arrd-20, arrd-21,
arrd-24, arrd-27, arrd-28, arrd-4, arrd-8, art-1, arv-1, arx-1, arx-2, arx-6, ascc-1, asic-1, asm-3, asna-1, asna-2, asp-1, asp-13, asp-14, asp-2, asp-6, asp-7, asp-8, asps-1, atf-6, atf-7,
atg-10, atg-13, atg-16.1, atg-16.2, atg-2, atg-4.1, atg-4.2, atg-7, atg-9, atgp-2, athp-3, atic-1, atl-1, atln-2, atrn-1, attf-2, attf-3, attf-4, atz-1, ave-1, avr-15, axl-1, B0001.2, B0001.7, B0024.15,
B0024.18, B0024.4, B0034.2, B0035.13, B0035.21, B0041.1, B0041.5, B0205.1, B0205.10, B0205.13, B0205.14, B0205.8, B0207.1, B0207.10, B0207.5, B0207.6, B0207.7, B0207.9, B0218.7, B0222.10, B0228.6, B0228.7, B0238.15, B0244.10, B0244.11,
B0244.15, B0244.4, B0244.6, B0244.7, B0244.9, B0250.7, B0250.8, B0252.1, B0252.5, B0261.8, B0273.1, B0280.2, B0280.7, B0281.6, B0285.6, B0286.1, B0294.3, B0302.4, B0303.7, B0304.2, B0304.4, B0334.20, B0336.12, B0336.7, B0348.1,
B0361.11, B0361.3, B0361.4, B0361.9, B0379.7, B0393.5, B0393.7, B0393.9, B0395.3, B0403.3, B0403.5, B0403.6, B0410.3, B0416.10, B0416.4, B0416.7, B0454.5, B0454.8, B0457.4, B0495.5, B0496.2, B0507.6, B0507.7, B0507.8, B0507.9,
B0511.12, B0511.2, B0524.3, B0524.4, B0554.2, B0554.3, B0554.4, B0554.7, B0563.7, B0564.2, baf-1, bag-1, bah-1, BAH-4, bar-1, basl-1, bath-10, bath-24, bath-26, bath-27, bath-29, bath-30, bath-36, bath-38, bath-42,
bath-43, bath-44, bath-46, bath-47, bbln-1, bbs-9, bcas-2, bcat-1, bcc-1, bcl-11, bcl-7, BE10.1, BE10.4, best-1, best-11, best-15, best-2, best-23, best-24, best-4, best-5, best-6, best-9, bgnt-1.1, bgnt-1.5,
bgnt-1.7, bgnt-1.8, bigr-1, bli-1, bli-5, bli-6, blos-1, blos-4, bmk-1, bmy-1, bpl-1, bra-2, brap-2, brc-1, brc-2, bre-4, bre-5, brf-1, bris-1, bro-1, btb-1, btb-10, btb-12, btb-13, btb-15,
btb-16, btb-18, btb-19, btb-20, btb-21, btb-5, btb-6, btb-7, btb-8, btbz-2, bub-1, bud-31, bus-12, bus-17, bus-18, bus-24, bus-4, bus-5, bus-8, C01A2.1, C01A2.9, C01B10.9, C01B4.8, C01B7.5, C01B9.1,
C01C4.3, C01F1.5, C01F1.6, C01F6.14, C01G10.1, C01G10.10, C01G10.15, C01G10.18, C01G10.9, C01G12.3, C01G12.7, C01G12.9, C01G5.3, C01G5.4, C01G6.2, C01H6.4, C02B8.6, C02E7.8, C02F12.9, C02F4.4, C02F5.10, C02F5.2, C02G6.1, C02G6.3, C03B1.1,
C03B1.13, C03B1.14, C03B1.3, C03B1.7, C03B1.9, C03B8.2, C03C10.7, C03E10.1, C03E10.3, C03G6.17, C03H12.1, C03H5.5, C03H5.7, C03H5.9, C04A11.2, C04A11.5, C04A2.15, C04B4.5, C04C3.9, C04E12.10, C04E12.2, C04E6.4, C04E6.5, C04E6.7, C04E7.1,
C04E7.5, C04F12.12, C04F12.16, C04F12.6, C04F5.2, C04F6.7, C04G2.10, C04G6.4, C05A2.4, C05A9.2, C05B5.1, C05B5.16, C05B5.17, C05B5.4, C05C10.3, C05C10.5, C05C12.1, C05C12.5, C05C12.6, C05C8.5, C05C9.2, C05C9.3, C05D11.1, C05D11.13, C05D11.5,
C05D12.1, C05D12.3, C05D12.5, C05D9.9, C05E11.2, C05G5.1, C05G5.3, C05G5.5, C05G5.7, C06A12.3, C06A5.8, C06A6.2, C06A6.4, C06A6.7, C06B3.16, C06B3.6, C06B3.7, C06C3.3, C06C3.9, C06C6.6, C06C6.7, C06C6.8, C06C6.9, C06E1.1, C06E1.11,
C06E1.7, C06E1.9, C06E2.1, C06E4.1, C06E7.88, C06E8.5, C06G1.1, C06G1.5, C06G3.4, C06G4.4, C06G4.6, C06H5.11, C06H5.12, C06H5.13, C06H5.14, C06H5.6, C07A9.13, C07A9.5, C07A9.9, C07B5.2, C07B5.8, C07C7.1, C07D10.1, C07D8.6, C07E3.10,
C07E3.8, C07G3.8, C07H6.2, C07H6.9, C08B11.9, C08B6.11, C08B6.2, C08B6.6, C08B6.8, C08D8.1, C08E3.15, C08E8.2, C08E8.3, C08F1.10, C08F1.6, C08F1.8, C08F11.13, C08F11.7, C08F8.13, C08F8.15, C08F8.2, C08G5.3, C08H9.18, C09B8.4, C09B9.2,
C09B9.85, C09D4.1, C09D4.3, C09D4.4, C09D4.6, C09D4.9, C09E7.5, C09E8.1, C09F12.2, C09F5.1, C09F5.3, C09G1.4, C09G12.5, C09G9.1, C09G9.3, C09G9.8, C09H5.7, C10A4.1, C10A4.13, C10A4.7, C10A4.9, C10C5.5, C10C6.13, C10C6.7, C10E2.1,
C10E2.2, C10E2.5, C10F3.7, C10G11.1, C10G11.6, C10G8.2, C10H11.7, C11D2.4, C11E4.6, C11G6.2, C11H1.7, C11H1.8, C12D12.1, C12D12.3, C12D12.4, C12D5.10, C12D5.4, C12D5.9, C12D8.13, C12D8.20, C12D8.21, C13A10.1, C13A2.10, C13A2.11, C13A2.12,
C13A2.3, C13C4.7, C13C4.8, C13E3.1, C14A11.6, C14A11.9, C14A4.13, C14A4.6, C14A4.7, C14A6.3, C14A6.7, C14B1.2, C14B1.7, C14B9.10, C14C10.2, C14C11.1, C14C11.2, C14C11.7, C14E2.6, C14F11.7, C15A11.2, C15A11.7, C15B12.3, C15B12.4, C15B12.8,
C15C6.3, C15C8.4, C15C8.5, C15C8.6, C15C8.8, C15F1.1, C15F1.2, C15F1.5, C15H11.1, C15H11.10, C15H9.5, C16A11.10, C16A11.2, C16A11.4, C16A3.5, C16B8.2, C16B8.3, C16B8.4, C16C10.1, C16C10.13, C16C4.17, C16C8.16, C16C8.18, C16C8.21, C16C8.5,
C16C8.8, C16D2.1, C16D6.3, C16D9.5, C16E9.1, C17B7.10, C17B7.14, C17B7.3, C17B7.4, C17B7.5, C17B7.9, C17C3.1, C17C3.13, C17C3.2, C17C3.24, C17C3.3, C17C3.6, C17C3.9, C17D12.3, C17D12.5, C17E4.1, C17E4.11, C17E4.19, C17E4.2, C17E7.12,
C17E7.4, C17F3.3, C17F4.11, C17F4.12, C17F4.3, C17F4.8, C17G1.14, C17G1.2, C17G1.5, C17G10.6, C17H1.2, C17H11.1, C17H11.5, C17H11.6, C17H12.10, C17H12.8, C18A11.1, C18A11.6, C18A3.7, C18C4.5, C18C4.7, C18D11.1, C18D11.7, C18D4.6, C18D4.8,
C18E3.4, C18E9.5, C18E9.9, C18F10.2, C18F10.9, C18G1.1, C18H2.2, C18H7.1, C18H7.10, C18H7.14, C18H7.5, C18H9.1, C18H9.5, C18H9.6, C23G10.1, C23G10.10, C23G10.11, C23G10.2, C23G10.7, C23H3.2, C23H3.9, C23H4.8, C23H5.11, C24A11.5, C24A11.6,
C24A3.4, C24A3.9, C24A8.5, C24A8.6, C24B5.4, C24B9.3, C24D10.2, C24D10.4, C24D10.6, C24D10.9, C24G6.8, C24H10.2, C24H11.5, C24H12.1, C24H12.12, C24H12.4, C24H12.6, C25A1.1, C25A1.15, C25A11.10, C25A8.5, C25D7.10, C25D7.16, C25D7.5, C25E10.11,
C25E10.13, C25E10.16, C25F9.11, C25F9.13, C25F9.2, C25F9.4, C25F9.6, C25F9.8, C25G4.7, C25G4.8, C25G6.3, C25H3.1, C25H3.14, C25H3.16, C25H3.17, C25H3.8, C26B2.2, C26B9.1, C26B9.2, C26B9.6, C26C6.4, C26C6.6, C26C6.8, C26D10.3, C26D10.6,
C26F1.1, C26F1.3, C26G2.2, C26H9A.3, C27A2.12, C27A7.5, C27B7.2, C27C7.5, C27C7.7, C27D6.1, C27D6.11, C27D6.3, C27D8.2, C27D8.3, C27D8.4, C27D9.2, C27F2.4, C27F2.7, C27H6.8, C28A5.1, C28A5.6, C28C12.1, C28C12.11, C28D4.5, C28F5.1,
C28F5.4, C28G1.2, C28H8.2, C28H8.8, C29E4.10, C29E4.12, C29E4.14, C29F3.3, C29F5.5, C29F7.10, C29F9.2, C29F9.5, C29F9.8, C29F9.9, C29G2.3, C29G2.6, C30B5.6, C30E1.7, C30E1.8, C30F12.2, C30F12.3, C30F12.5, C30F8.3, C30G12.2, C30G12.3,
C30G12.4, C30G12.6, C30G4.2, C30G7.3, C30G7.4, C30H6.12, C30H6.8, C30H6.9, C31A11.13, C31B8.12, C31B8.16, C31C9.6, C31C9.7, C31E10.1, C31H1.5, C31H1.7, C32B5.15, C32B5.6, C32D5.10, C32D5.4, C32D5.7, C32E8.1, C32E8.12, C32E8.4, C32E8.9,
C32F10.8, C32H11.4, C33A12.19, C33A12.4, C33B4.2, C33B4.5, C33D3.4, C33D9.10, C33D9.3, C33D9.8, C33E10.5, C33F10.12, C33F10.4, C33F10.8, C33G3.4, C33G3.6, C33G8.13, C33G8.2, C33H5.16, C34B2.4, C34B4.3, C34B4.5, C34C12.1, C34C12.7, C34C6.10,
C34C6.2, C34D10.1, C34D4.2, C34D4.3, C34E10.10, C34E11.4, C34F11.1, C34F11.2, C34F11.5, C34F11.8, C34F6.10, C34F6.11, C34F6.12, C34F6.5, C34F6.9, C34G6.3, C35A11.2, C35A11.4, C35A5.10, C35A5.3, C35A5.4, C35B1.2, C35B1.4, C35D10.10, C35D10.12,
C35D10.17, C35D10.5, C35D10.6, C35D6.4, C35E7.10, C35E7.2, C35E7.3, C35E7.4, C35E7.9, C36A4.4, C36B1.11, C36B1.6, C36B7.5, C36B7.6, C36C5.12, C36C9.5, C36E6.2, C36E6.8, C36H8.1, C37A5.3, C37C3.10, C37C3.11, C37C3.12, C37E2.2, C37H5.5,
C38C10.3, C38C3.3, C38C6.3, C38C6.5, C38D4.7, C38D9.13, C38D9.8, C38H2.3, C39B10.1, C39B10.3, C39B10.5, C39B5.10, C39B5.14, C39B5.6, C39D10.5, C39E6.2, C39E9.12, C39F7.1, C39F7.5, C39H7.4, C40A11.4, C40A11.7, C40C9.3, C40C9.4, C40H1.2,
C41A3.2, C41C4.9, C41D11.10, C41G6.16, C41G7.15, C41G7.7, C41H7.9, C42C1.3, C42C1.6, C42D4.18, C42D8.1, C42D8.9, C43C3.4, C43E11.5, C43F9.5, C43H6.6, C44B11.6, C44B7.11, C44B7.5, C44B7.7, C44B9.2, C44C1.6, C44C10.11, C44C10.12, C44C10.3,
C44C10.5, C44C10.6, C44C10.7, C44C10.9, C44E4.5, C44H4.8, C44H9.6, C44H9.7, C45B11.5, C45E5.1, C45G7.4, C45G9.10, C45G9.14, C45G9.4, C45G9.9, C45H4.13, C46A5.6, C46C11.4, C46C2.5, C46C2.6, C46E10.1, C46E10.2, C46E10.9, C46F11.6, C46F2.1,
C46G7.1, C46H11.3, C46H11.6, C46H3.2, C46H3.3, C47A10.12, C47A10.16, C47A4.1, C47A4.5, C47B2.2, C47C12.2, C47D12.4, C47E12.10, C47E12.11, C47E12.12, C47E12.13, C47E12.14, C47E12.2, C47E12.9, C47E8.3, C47E8.9, C47F8.1, C47F8.6, C47F8.7, C47G2.4,
C47G2.8, C48B4.11, C48B4.7, C48B4.8, C48B4.9, C48B6.9, C48D1.1, C49A1.10, C49A9.10, C49A9.2, C49A9.5, C49A9.9, C49C3.11, C49C3.20, C49C3.6, C49C3.7, C49C3.8, C49C3.9, C49C8.1, C49C8.2, C49C8.3, C49C8.6, C49F5.5, C49F8.1, C49G7.10,
C49G7.12, C49H3.12, C49H3.16, C50A2.3, C50B6.7, C50B8.4, C50B8.5, C50C3.19, C50D2.6, C50E10.1, C50E10.2, C50E3.11, C50E3.12, C50E3.13, C50E3.15, C50E3.2, C50E3.6, C50E3.7, C50F4.10, C50F4.12, C50F4.16, C50F4.4, C50F4.6, C50F4.8, C50F4.9,
C50F7.3, C50F7.9, C50H11.13, C50H11.17, C50H2.5, C51E3.6, C51E3.9, C52A10.3, C52A11.5, C52B11.4, C52B11.5, C52B9.10, C52B9.8, C52D10.1, C52E2.4, C52E2.5, C52E4.7, C53A5.11, C53A5.16, C53A5.17, C53A5.9, C53B4.2, C53B4.3, C53B7.6, C53D6.5,
C53D6.6, C53D6.8, C53H9.3, C54A12.3, C54C6.7, C54C8.12, C54C8.3, C54C8.4, C54D10.10, C54D10.13, C54D10.3, C54D10.4, C54D2.6, C54E10.1, C54E10.11, C54E10.3, C54E10.8, C54F6.15, C54F6.17, C54F6.18, C54G4.4, C54G4.5, C54G4.7, C54G6.3, C54H2.4,
C55A1.1, C55A1.4, C55A6.1, C55A6.11, C55A6.4, C55A6.6, C55B7.11, C55B7.3, C55C2.3, C55C2.4, C55C3.3, C55C3.4, C56A3.4, C56A3.5, C56G7.2, cacn-1, cah-2, cah-6, calf-1, calu-1, calu-2, cap-1, capa-1, capg-1, capg-2,
cas-2, cash-1, catp-1, catp-5, catp-8, cbn-1, cbp-1, cbpl-1, cbs-1, CC8.2, ccch-1, ccch-3, ccct-1, ccdc-149, ccep-135, ccep-97, ccg-1, ccnk-1, ccpp-1, cct-1, ccz-1, CD4.11, CD4.5, cdap-2, cdc-14,
cdc-25.3, cdc-26, cdc-42, cdc-48.3, cdd-2, cdf-1, cdf-2, cdgs-1, cdh-1, cdh-12, cdh-3, cdh-4, cdh-5, cdh-8, cdk-11.2, cdk-4, cdk-5, cdk-9, cdka-1, cdkl-1, cdkr-3, cdo-1, cdr-1, cdr-2, cdt-1,
cebp-2, cec-1, cec-10, cec-2, cec-4, cec-8, ced-12, ced-13, ced-3, ced-5, ced-7, ceeh-2, ceh-1, ceh-10, ceh-12, ceh-17, ceh-19, ceh-2, ceh-22, ceh-23, ceh-27, ceh-30, ceh-31, ceh-37, ceh-43,
ceh-5, ceh-54, ceh-58, ceh-6, ceh-62, ceh-63, ceh-76, ceh-82, ceh-83, ceh-85, ceh-86, ceh-88, ceh-9, ceh-99, cepr-104.1, cepr-104.2, cepr-104.3, cerk-1, ces-1, ces-2, cest-1.1, cest-12, cest-13, cest-15, cest-16,
cest-27, cest-28, cest-3, cest-30, cest-32, cest-33, cest-34, cest-4, cest-5.1, cest-5.2, cest-6, cest-9.2, cfap-20, cfh-1, cfim-1, cft-1, cfz-2, cgef-1, cgh-1, cgp-1, chaf-1, chat-1, chch-3, chd-3, chdh-1,
che-10, che-14, che-2, che-7, chil-11, chil-15, chil-16, chil-2, chil-27, chil-28, chil-3, chil-8, chil-9, chin-1, chl-1, chmp-7, chp-1, chpf-1, cht-1, cht-4, cht-5, chtl-1, chts-1, chw-1, ciao-1,
ciao-2B, cids-1, cids-2, cir-1, cka-2, ckb-1, ckb-3, ckb-4, cki-2, ckk-1, cku-70, cla-1, clc-14, clc-15, clc-18, clc-20, clc-23, clc-24, clc-26, clc-28, clc-31, clc-4, clc-6, clc-7, clc-8,
cle-1, clec-10, clec-100, clec-105, clec-106, clec-109, clec-111, clec-115, clec-12, clec-120, clec-122, clec-127, clec-13, clec-130, clec-134, clec-141, clec-144, clec-146, clec-15, clec-153, clec-157, clec-160, clec-161, clec-162, clec-166,
clec-167, clec-171, clec-173, clec-175, clec-176, clec-179, clec-181, clec-182, clec-184, clec-185, clec-186, clec-187, clec-189, clec-20, clec-207, clec-209, clec-21, clec-216, clec-217, clec-219, clec-222, clec-223, clec-224, clec-225, clec-227,
clec-228, clec-229, clec-238, clec-239, clec-240, clec-243, clec-244, clec-245, clec-246, clec-250, clec-252, clec-255, clec-257, clec-258, clec-259, clec-262, clec-264, clec-265, clec-27, clec-29, clec-3, clec-33, clec-35, clec-37, clec-4,
clec-41, clec-44, clec-45, clec-46, clec-47, clec-5, clec-52, clec-59, clec-6, clec-60, clec-75, clec-82, clec-83, clec-85, clec-87, clec-9, clec-94, clec-95, clec-96, clec-99, clh-2, clh-4, clh-6, clhm-1, clk-2,
cln-3.1, clp-10, clp-2, clp-3, clp-6, clp-8, clpr-2, clu-1, cmk-1, cmtr-1, cnc-6, cnc-7, cnc-9, cni-1, cnnm-1, cnnm-3, cnt-1, cnx-1, coa-3, coa-5, coa-6, cogc-3, cogc-4, cogc-6, coh-3,
col-103, col-104, col-106, col-108, col-109, col-114, col-117, col-119, col-12, col-120, col-129, col-13, col-130, col-132, col-137, col-144, col-146, col-148, col-149, col-151, col-152, col-154, col-157, col-161, col-163,
col-164, col-171, col-180, col-183, col-185, col-19, col-20, col-3, col-34, col-35, col-36, col-41, col-43, col-45, col-46, col-47, col-50, col-55, col-56, col-61, col-62, col-74, col-76, col-78, col-8,
col-83, col-86, col-93, col-96, col-97, col-99, comt-3, comt-4, comt-5, copz-1, coq-3, coq-4, coq-8, cox-4, cox-6B, cpb-2, cpf-1, cpg-19, cpg-8, cpi-1, cpna-2, cpna-3, cpna-4, cpna-5, cpsf-2,
cpt-5, cpt-6, cra-1, crh-1, cri-1, cri-2, crld-1, crls-1, crn-4, crn-7, cror-1, cror-2, crt-1, csb-1, csk-1, csn-2, csnk-1, csp-3, ctbp-1, cTel3X.1, ctf-18, ctg-1, ctl-3, ctns-1, cts-1,
ctsa-1.2, ctsa-2, ctsa-3.2, cul-1, cul-3, cul-5, cup-5, cut-1, cut-2, cut-6, cutc-1, cuti-1, cutl-10, cutl-11, cutl-12, cutl-13, cutl-14, cutl-15, cutl-18, cutl-19, cutl-20, cutl-23, cutl-27, cutl-28, cutl-29,
cwc-15, cwf-19L2, cwn-1, cwp-1, cwp-4, cya-1, cya-2, cyb-1, cyc-2.1, cyh-1, cyk-1, cyl-1, cyn-1, cyn-10, cyn-12, cyn-15, cyn-4, cyn-5, cyn-6, cyn-7, cyn-8, cyn-9, cyp-13A10, cyp-13A2, cyp-13A3,
cyp-13A4, cyp-13A5, cyp-13A6, cyp-13A7, cyp-13A8, cyp-13B1, cyp-14A2, cyp-14A3, cyp-14A5, cyp-23A1, cyp-25A2, cyp-25A3, cyp-25A4, cyp-29A2, cyp-31A3, cyp-32A1, cyp-33C1, cyp-33C2, cyp-33C3, cyp-33E2, cyp-34A1, cyp-34A10, cyp-34A2, cyp-34A6, cyp-35A2,
cyp-35A5, cyp-35B1, cyp-35C1, cyp-36A1, cyp-37A1, cyp-37B1, cyp-42A1, cyp-43A1, cysl-1, cysl-2, cysl-3, cytb-5.2, cyts-1, cyy-1, D1005.4, D1005.6, D1007.8, D1014.2, D1022.5, D1022.9, D1025.11, D1037.1, D1044.5, D1046.16, D1046.2,
D1053.4, D1054.5, D1054.8, D1065.3, D1069.3, D1081.6, D1086.10, D1086.12, D1086.5, D1086.6, D1086.7, D1086.8, D2005.1, D2005.3, D2005.6, D2021.4, D2023.1, D2023.6, D2024.10, D2024.4, D2024.5, D2030.7, D2030.8, D2045.5, D2062.13,
D2092.10, D2092.4, D2096.10, D2096.5, daao-1, dac-1, dad-1, daf-1, daf-11, daf-12, daf-15, daf-16, daf-2, daf-22, daf-25, daf-36, daf-4, daf-42, daf-5, daf-8, dao-4, dao-5, dap-3, dat-1, daz-1,
dbd-10, dbd-14, dbd-16, dbd-18, dbd-19, dbd-2, dbd-20, dbr-1, DC2.5, dcaf-13, dcap-2, dcp-66, dct-11, dct-13, dct-15, dct-17, dct-6, dct-7, dct-8, ddl-2, ddl-3, ddn-1, ddo-1, ddr-1, ddx-23,
ddx-35, dec-7, decr-1.2, degl-2, del-1, del-3, del-5, del-8, deps-1, des-2, dex-1, dgk-3, dgk-5, dgn-2, dhc-3, dhc-4, dhcr-24, dhhc-12, dhhc-4, dhod-1, dhp-1, dhs-12, dhs-19, dhs-20, dhs-22,
dhs-24, dhs-25, dhs-28, dhs-29, dhs-30, dhs-31, dhs-4, dhs-9, dip-2, dis-3, disl-2, div-1, dlat-1, dlat-2, dlc-2, dlc-3, dlk-1, dlst-1, dmd-10, dmsr-1, dmsr-10, dmsr-12, dmsr-13, dmsr-14, dmsr-16,
dmsr-9, dnbp-1, dnc-2, dnc-5, dnj-10, dnj-11, dnj-14, dnj-16, dnj-17, dnj-18, dnj-19, dnj-2, dnj-22, dnj-23, dnj-25, dnj-27, dnj-4, dnj-9, dnsn-1, dock-11, dod-18, dod-23, dod-24, dod-6, dop-5,
dop-6, dos-3, dot-1.1, dot-1.3, dot-1.4, dot-1.5, dpf-2, dpf-5, dpf-6, dph-2, dph-3, dph-6, dpl-1, dpm-1, dpsm-1, dpy-1, dpy-11, dpy-17, dpy-18, dpy-20, dpy-26, dpy-3, dpy-30, dpy-31, drd-1,
drh-1, dro-1, droe-8, drsh-1, dsb-1, dsc-4, dsh-1, dsh-2, dsl-1, dsl-2, dsl-4, dsl-5, dsl-6, dsl-7, dss-1, dtmk-1, dur-1, dus-2, duxl-1, dve-1, DY3.8, dyc-1, dyci-1, dyf-1, dyf-11,
dyf-13, dyf-17, dyf-18, dyf-3, dyf-4, dyf-5, dyf-6, dyf-7, dylt-1, dylt-2, dylt-3, dys-1, E01G4.3, E01G4.6, E01G6.2, E02C12.10, E02C12.11, E02C12.9, E02H1.1, E02H1.5, E02H4.4, E02H4.8, E02H9.7, E03H12.4, E03H12.5,
E03H12.9, E03H4.11, E03H4.3, E03H4.4, E03H4.8, E04A4.3, E04F6.10, E04F6.12, E04F6.6, E04F6.8, E04F6.9, eak-4, eak-7, eat-17, eat-3, eat-5, eat-6, ebp-1, ech-1.1, ech-1.2, ech-6, ech-8, eco-1, ecps-1, ect-2,
edc-3, edc-4, edg-1, EEED8.18, efhc-1, efl-3, efn-3, efn-4, efsc-1, eftu-2, egal-1, EGAP1.1, EGAP2.2, EGAP4.1, EGAP5.1, EGAP9.3, egas-3, egc-1, egl-13, egl-15, egl-2, egl-20, egl-23, egl-30, egl-38,
egl-4, egl-45, egl-46, egl-47, egl-9, ehbp-1, eif-1, eif-2Bbeta, eif-2Bgamma, eif-3.C, eif-3.G, eif-4A3, eipr-1, elac-2, elb-1, elo-3, elo-5, elo-7, elo-8, elo-9, elof-1, elpc-1, elpc-4, elt-2, elt-7,
emb-1, emb-27, emb-9, emc-1, emc-3, emre-1, endu-2, enee-1, eng-1, enpl-1, enpp-1, ensh-1, ent-1, ent-6, enu-3.2, enu-3.4, enu-3.6, eol-1, eor-1, eor-2, epac-1, epg-3, epg-8, epn-1, eppl-1,
eps-8, ept-1, era-1, erfa-1, erfa-3, ergi-1, ergi-2, ergo-1, eri-6, erl-1, erm-1, ero-1, erp-44.3, ess-2, esyt-2, etc-1, etfr-1, ets-5, eva-1, evl-14, evl-18, evl-20, exc-13, exc-14, exc-5,
exo-1, exoc-7, exos-2, exos-3, exos-4.1, exos-4.2, exos-8, eyg-1, E_BE45912.2, F01D4.5, F01D5.10, F01D5.2, F01D5.5, F01D5.6, F01E11.17, F01E11.3, F01G10.4, F01G10.5, F01G10.6, F01G12.18, F01G4.4, F02A9.1, F02A9.7, F02C12.3, F02C9.2,
F02D10.3, F02D10.6, F02D8.9, F02E11.3, F02E11.4, F02E11.7, F02E9.1, F02E9.10, F02E9.3, F02H6.2, F02H6.6, F02H6.7, F07A11.1, F07A11.4, F07A5.4, F07B10.4, F07C3.3, F07C3.9, F07C4.11, F07C6.2, F07C6.3, F07C6.6, F07E5.12, F07E5.8, F07F6.1,
F07F6.2, F07F6.8, F07G11.2, F07G11.7, F07G6.2, F07G6.3, F07H5.10, F07H5.7, F08A7.1, F08B6.1, F08D12.12, F08D12.3, F08F1.3, F08F1.4, F08F1.9, F08F3.4, F08G12.3, F08G12.5, F08G2.4, F08G2.7, F08G2.8, F08G5.3, F09B12.5, F09C11.1, F09C12.8,
F09C6.11, F09C6.12, F09C6.13, F09C6.14, F09C6.15, F09C6.16, F09C6.3, F09E10.1, F09E10.5, F09E5.11, F09E5.7, F09G8.7, F10A3.16, F10C1.8, F10C1.9, F10C2.7, F10D11.2, F10D11.3, F10D11.6, F10D2.12, F10D7.3, F10D7.4, F10D7.5, F10E7.3, F10E7.5,
F10E9.12, F10E9.2, F10E9.3, F10E9.4, F10E9.5, F10E9.7, F10G2.2, F10G2.4, F10G2.7, F11A1.2, F11A10.6, F11A5.13, F11A5.15, F11A5.16, F11A5.6, F11C1.9, F11C7.2, F11C7.6, F11D11.6, F11D5.1, F11D5.5, F11D5.6, F11D5.7, F11E6.11, F11E6.4,
F11E6.8, F11F1.1, F11F1.8, F12A10.1, F12A10.8, F12F6.8, F13A2.10, F13A2.5, F13A2.6, F13A2.9, F13A7.11, F13A7.7, F13B12.2, F13B12.3, F13B12.4, F13B12.7, F13B6.3, F13B9.2, F13C5.1, F13D12.5, F13D12.8, F13D2.1, F13E6.1, F13E9.13, F13G3.12,
F13H10.1, F13H10.3, F13H10.5, F13H10.6, F13H10.8, F13H8.11, F13H8.12, F13H8.3, F13H8.6, F14B4.1, F14B6.3, F14B8.4, F14B8.5, F14B8.6, F14D2.19, F14D2.8, F14D7.18, F14D7.2, F14D7.3, F14E5.8, F14F3.5, F14F7.5, F14F8.9, F14F9.2, F14F9.3,
F14H12.2, F14H12.3, F14H3.3, F14H3.4, F14H3.5, F15A4.10, F15A4.2, F15B10.3, F15B9.11, F15D3.4, F15D3.5, F15D4.4, F15D4.6, F15E6.4, F15E6.5, F15G9.1, F15G9.5, F15H10.10, F15H10.12, F15H10.7, F15H10.8, F15H10.9, F15H9.1, F16A11.1, F16B12.1,
F16B12.4, F16B12.5, F16B3.3, F16B4.3, F16B4.5, F16C3.3, F16F9.1, F16F9.3, F16G10.10, F16G10.15, F16G10.6, F16H6.8, F17B5.10, F17B5.8, F17C11.1, F17C11.11, F17C11.4, F17C8.7, F17E5.2, F17E9.15, F17E9.2, F17E9.5, F17H10.1, F17H10.2, F18A1.1,
F18A11.3, F18A12.7, F18C5.5, F18E2.15, F18E3.10, F18E3.12, F18E9.1, F18E9.3, F18E9.4, F18E9.8, F18H3.4, F19B10.3, F19B2.6, F19B6.1, F19C6.2, F19C7.6, F19G12.1, F19G12.3, F19G12.4, F19H6.5, F19H6.6, F20A1.4, F20A1.8, F20B6.1, F20B6.5,
F20C5.6, F20D12.7, F20D6.11, F20D6.12, F20D6.8, F20E11.5, F20G2.3, F20G4.2, F20H11.1, F21A9.1, F21C10.11, F21C10.4, F21C10.5, F21C10.6, F21C10.7, F21C3.7, F21D12.2, F21D5.5, F21D5.6, F21D5.9, F21F3.2, F21F3.4, F21F3.7, F21F8.5, F21G4.1,
F22B3.10, F22B3.7, F22B5.5, F22B7.1, F22B8.3, F22B8.7, F22D3.4, F22D6.15, F22D6.8, F22E12.1, F22E12.3, F22E5.1, F22E5.2, F22E5.21, F22F4.5, F22F7.2, F22F7.7, F22G12.4, F22G12.8, F22H10.2, F22H10.3, F22H10.4, F22H10.5, F23A7.1, F23A7.3,
F23A7.4, F23A7.8, F23B12.1, F23B2.10, F23B2.7, F23C8.7, F23F1.6, F23F12.13, F23F12.3, F23H11.5, F23H11.7, F25B3.2, F25B3.4, F25B4.4, F25B4.8, F25D1.3, F25E2.2, F25E2.3, F25E5.1, F25E5.2, F25E5.5, F25H5.7, F25H9.2, F26A1.14, F26A1.9,
F26A10.2, F26A3.7, F26B1.5, F26C11.1, F26C11.3, F26C11.4, F26D11.1, F26D11.12, F26D11.13, F26D11.2, F26D11.4, F26E4.2, F26E4.3, F26E4.7, F26F12.2, F26F12.4, F26F12.5, F26F12.8, F26F2.1, F26F2.13, F26F2.2, F26F2.4, F26F2.5, F26F2.9, F26F4.2,
F26F4.6, F26G1.2, F26H11.4, F26H9.5, F27B3.7, F27C1.11, F27C8.3, F27D4.8, F27D9.3, F27D9.4, F27D9.7, F28A10.10, F28A10.4, F28A10.9, F28B1.2, F28B1.4, F28B1.5, F28B12.1, F28B3.1, F28B3.6, F28B4.1, F28C1.1, F28C1.3, F28C10.3, F28C10.4,
F28C6.10, F28C6.8, F28D1.6, F28D9.4, F28F5.4, F28F5.6, F28F8.9, F28F9.2, F28F9.3, F28G4.2, F28H1.1, F28H1.4, F28H6.6, F28H7.3, F28H7.8, F29A7.3, F29A7.4, F29A7.5, F29A7.6, F29B9.1, F29B9.11, F29B9.8, F29C12.6, F29C6.1, F29D10.2,
F29D10.3, F29F11.20, F29G9.1, F30A10.13, F30A10.14, F30A10.2, F30A10.9, F30F8.10, F30H5.3, F31A3.3, F31A3.5, F31D4.2, F31D4.5, F31D4.8, F31D5.6, F31E8.1, F31E9.3, F31F4.1, F31F7.1, F31F7.2, F31F7.3, F32A5.4, F32A5.8, F32B5.1, F32B5.3,
F32B6.4, F32D1.3, F32D1.7, F32D8.11, F32D8.13, F32D8.14, F32D8.4, F32D8.5, F32D8.8, F32E10.8, F32H2.10, F32H2.11, F32H2.12, F32H2.6, F32H2.7, F32H5.3, F33A8.7, F33C8.2, F33C8.4, F33D11.1, F33D11.2, F33D11.7, F33D4.4, F33E11.3, F33E2.4,
F33E2.5, F33E2.7, F33G12.3, F33H2.6, F34H10.1, F34H10.2, F34H10.3, F34H10.4, F35A5.2, F35B12.9, F35B3.1, F35C11.2, F35C11.3, F35C11.4, F35C12.3, F35D11.3, F35D11.4, F35D2.2, F35E12.10, F35E12.6, F35E12.9, F35E2.8, F35E8.1, F35E8.10, F35E8.13,
F35E8.2, F35E8.4, F35E8.6, F35F10.10, F35F11.2, F35G12.7, F35G2.1, F35G2.5, F35H10.10, F35H10.5, F35H12.6, F35H8.1, F36A2.2, F36A2.3, F36A4.2, F36D1.13, F36D1.14, F36D1.15, F36D1.5, F36D3.14, F36D3.4, F36D3.5, F36D4.4, F36D4.5, F36F12.4,
F36F12.7, F36F2.2, F36F2.7, F36F2.8, F36G3.2, F36G9.13, F36G9.3, F36G9.7, F36H1.11, F36H1.12, F36H1.3, F36H12.13, F36H12.14, F36H12.15, F36H12.3, F36H12.4, F36H2.5, F36H2.6, F36H5.10, F36H5.13, F36H5.9, F36H9.1, F36H9.5, F36H9.8, F37A4.6,
F37A8.1, F37B12.1, F37B12.3, F37B4.10, F37B4.14, F37C12.10, F37C12.21, F37C4.6, F37D6.4, F37F2.2, F37H8.2, F37H8.5, F37H8.7, F38A1.13, F38A1.15, F38A1.6, F38A1.9, F38A5.8, F38A6.5, F38B2.2, F38B2.3, F38B6.6, F38B6.8, F38B7.3, F38C2.1,
F38C2.7, F38E1.10, F38E11.6, F38E11.9, F38E9.1, F38G1.3, F38H12.5, F38H4.4, F38H4.6, F39B2.5, F39C12.1, F39D8.3, F39F10.2, F39F10.4, F39F10.5, F39H11.1, F39H12.1, F39H12.3, F40A3.1, F40A3.2, F40A3.7, F40F12.3, F40F8.1, F40F8.4, F40F8.5,
F40F9.10, F40G12.10, F40G12.11, F40G12.6, F40G12.7, F40G12.9, F40G9.12, F40G9.17, F40G9.18, F40G9.19, F40G9.5, F40G9.6, F40G9.7, F40H3.3, F40H6.2, F41C3.1, F41C3.11, F41C3.2, F41C3.7, F41C3.8, F41C6.2, F41C6.3, F41C6.4, F41C6.6, F41C6.7,
F41D3.8, F41D3.9, F41E6.1, F41E6.7, F41E7.2, F41F3.3, F41G3.19, F41G3.2, F41G3.20, F41G3.21, F41G4.5, F41G4.7, F41G4.8, F41H10.4, F41H10.9, F41H8.1, F42A10.6, F42A6.5, F42A6.6, F42A9.3, F42A9.7, F42A9.8, F42C5.3, F42C5.4, F42C5.6,
F42G10.1, F42G4.2, F42G4.6, F42G4.7, F42H10.2, F43C1.7, F43C11.10, F43C11.11, F43C11.4, F43C11.8, F43C9.2, F43D2.3, F43D2.6, F43E2.1, F43G6.17, F43G6.4, F43G6.7, F43G6.8, F43G9.21, F43G9.4, F43G9.8, F43H9.4, F44A6.4, F44A6.5, F44B9.9,
F44D12.16, F44D12.19, F44D12.2, F44D12.8, F44E2.10, F44E2.3, F44E2.4, F44E2.9, F44E5.1, F44E5.2, F44E7.4, F44E7.5, F44F1.4, F44G4.6, F45C12.9, F45D11.1, F45D11.14, F45D11.15, F45D11.16, F45D11.5, F45D3.1, F45D3.3, F45E1.5, F45E10.2, F45E12.5,
F45E6.1, F45F2.9, F45G2.8, F45H10.2, F46A8.11, F46A8.3, F46B3.15, F46B3.23, F46B3.8, F46C3.6, F46C5.1, F46C5.10, F46C5.2, F46C5.7, F46C5.9, F46C8.8, F46E10.3, F46F11.7, F46F11.8, F46F2.4, F46F2.5, F46F5.1, F46F5.11, F46F5.12, F46F5.15,
F46F5.16, F46F5.4, F46G10.1, F46G10.4, F46G11.2, F46G11.4, F46G11.6, F46H5.4, F47B10.5, F47B10.6, F47B10.9, F47B3.2, F47B3.5, F47B3.7, F47B7.3, F47B7.5, F47B7.6, F47B8.1, F47B8.14, F47B8.4, F47D12.6, F47D12.7, F47D12.9, F47E1.17, F47E1.4,
F47E1.5, F47F2.3, F47F6.4, F47G3.3, F47G3.4, F47G6.3, F47H4.2, F48A11.2, F48A11.4, F48A9.1, F48B9.8, F48C1.6, F48C1.8, F48D6.4, F48E3.2, F48E3.6, F48E3.9, F48E8.2, F48F5.6, F48G7.12, F48G7.4, F49C12.11, F49C12.15, F49C12.4, F49C12.7,
F49C5.11, F49C5.12, F49C5.7, F49C5.9, F49D11.10, F49D11.11, F49D11.4, F49D11.7, F49E10.4, F49E11.7, F49E12.12, F49E12.8, F49E2.2, F49E8.7, F49F1.11, F49F1.12, F49F1.5, F49F1.7, F49F1.8, F49H12.2, F49H12.3, F49H12.7, F49H6.17, F52A8.3, F52B10.3

Transcription factor: pha-2 (Homeobox protein HEX homolog pha-2)
